Organism: Homo sapiens
Source: Harmonizome dataset Pathway Commons Protein-Protein Interactions
Set type: interacting protein
Association: protein-protein associations from low-throughput or high-throughput protein-protein interaction data
Measurement: association by data aggregation

Genes (77):
- ACTR1A (actin related protein 1A)
- ACTR1B (actin related protein 1B)
- CD247 (CD247 molecule)
- CD274 (CD274 molecule)
- CD3D (CD3 delta subunit of T-cell receptor complex)
- CD3E (CD3 epsilon subunit of T-cell receptor complex)
- CD3G (CD3 gamma subunit of T-cell receptor complex)
- CD74 (CD74 molecule)
- CENPE (centromere protein E)
- COPB1 (coat protein complex I subunit beta 1)
- CSK (C-terminal Src kinase)
- CTSA (cathepsin A)
- CTSB (cathepsin B)
- CTSC (cathepsin C)
- CTSD (cathepsin D)
- CTSE (cathepsin E)
- CTSF (cathepsin F)
- CTSH (cathepsin H)
- CTSK (cathepsin K)
- CTSO (cathepsin O)
- CTSS (cathepsin S)
- DNM1 (dynamin 1)
- DNM2 (dynamin 2)
- DNM3 (dynamin 3)
- DYNC1H1 (dynein cytoplasmic 1 heavy chain 1)
- DYNC1I1 (dynein cytoplasmic 1 intermediate chain 1)
- DYNC1I2 (dynein cytoplasmic 1 intermediate chain 2)
- DYNC1LI2 (dynein cytoplasmic 1 light intermediate chain 2)
- DYNC2H1 (dynein cytoplasmic 2 heavy chain 1)
- DYNC2LI1 (dynein cytoplasmic 2 light intermediate chain 1)
- DYNLL1 (dynein light chain LC8-type 1)
- DYNLL2 (dynein light chain LC8-type 2)
- GRAP2 (GRB2 related adaptor protein 2)
- HLA-DPA1 (major histocompatibility complex, class II, DP alpha 1)
- KIF11 (kinesin family member 11)
- KIF15 (kinesin family member 15)
- KIF18A (kinesin family member 18A)
- KIF20A (kinesin family member 20A)
- KIF22 (kinesin family member 22)
- KIF23 (kinesin family member 23)
- KIF26A (kinesin family member 26A)
- KIF2A (kinesin family member 2A)
- KIF2B (kinesin family member 2B)
- KIF2C (kinesin family member 2C)
- KIF3A (kinesin family member 3A)
- KIF3B (kinesin family member 3B)
- KIF3C (kinesin family member 3C)
- KIF4A (kinesin family member 4A)
- KIF4B (kinesin family member 4B)
- KIF5A (kinesin family member 5A)
- KIF5B (kinesin family member 5B)
- KIFAP3 (kinesin associated protein 3)
- KLC1 (kinesin light chain 1)
- KLC2 (kinesin light chain 2)
- KLC3 (kinesin light chain 3)
- KLC4 (kinesin light chain 4)
- LAT (linker for activation of T cells)
- LCK (LCK proto-oncogene, Src family tyrosine kinase)
- LCP2 (lymphocyte cytosolic protein 2)
- LGMN (legumain)
- LGR4 (leucine rich repeat containing G protein-coupled receptor 4)
- OSBPL1A (oxysterol binding protein like 1A)
- PAG1 (phosphoprotein membrane anchor with glycosphingolipid microdomains 1)
- PDCD1 (programmed cell death 1)
- PDCD1LG2 (programmed cell death 1 ligand 2)
- PLCG1 (phospholipase C gamma 1)
- PRKCQ (protein kinase C theta)
- PTPN11 (protein tyrosine phosphatase non-receptor type 11)
- PTPN6 (protein tyrosine phosphatase non-receptor type 6)
- PTPRC (protein tyrosine phosphatase receptor type C)
- RAB7A (RAB7A, member RAS oncogene family)
- RACGAP1 (Rac GTPase activating protein 1)
- RILP (Rab interacting lysosomal protein)
- ROBO2 (roundabout guidance receptor 2)
- RTN4 (reticulon 4)
- SPTBN2 (spectrin beta, non-erythrocytic 2)
- ZAP70 (zeta chain of T cell receptor associated protein kinase 70)

Gene list: HLA-DPB1
major histocompatibility complex, class II, DP beta 1. HLA-DPB belongs to the HLA class II beta chain paralogues. This class II molecule is a heterodimer consisting of an alpha (DPA) and a beta chain (DPB), both anchored in the membrane. It plays a central role in the immune system by presenting peptides derived from extracellular proteins. Class II molecules are expressed in antigen presenting cells (APC: B lymphocytes, dendritic cells, macrophages). The beta chain is approximately 26-28 kDa and its gene contains 6 exons. Exon one encodes the leader peptide, exons 2 and 3 encode the two extracellular domains, exon 4 encodes the transmembrane domain and exon 5 encodes the cytoplasmic tail. Within the DP molecule both the alpha chain and the beta chain contain the polymorphisms specifying the peptide binding specificities, resulting in up to 4 different molecules. [provided by RefSeq, Jul 2008] (NCBI Entrez Gene Database, 3115)
Link: http://www.ncbi.nlm.nih.gov/gene/3115
